Organism: Homo sapiens
Source: Comparative Toxicogenomics Database

Marker or mechanism genes (8):
- AGT (angiotensinogen): PMID 25807386
- ANKS6 (ankyrin repeat and sterile alpha motif domain containing 6): PMID 23793029
- EDN1 (endothelin 1): PMID 20707411
- FGF8 (fibroblast growth factor 8): PMID 16720880
- FOXC2 (forkhead box C2): PMID 9409679
- GATA2 (GATA binding protein 2): PMID 20707411
- NOS2 (nitric oxide synthase 2): PMID 19587355
- STRA6 (signaling receptor and transporter of retinol STRA6): PMID 18316031

Disease: Cardiovascular Abnormalities
Identifier: MESH:D018376
